# protease binding

Organism: Arabidopsis thaliana
Source: Gene Ontology annotations
Aspect: molecular function
Evidence codes: IPI physical interaction

Binding to a protease or a peptidase.

Genes annotated directly (7):
- PATL1 (PATELLIN 1): enables, IPI with UniProtKB:Q5PNU3 PMID:20543027
- PYK10 (Glycosyl hydrolase superfamily protein): enables, IPI with UniProtKB:Q5PNU3 PMID:20543027
- AT3G09440 (Heat shock protein 70 (Hsp 70) family protein): enables, IPI with UniProtKB:Q5PNU3 PMID:20543027
- PATL2 (PATELLIN 2): enables, IPI with UniProtKB:Q5PNU3 PMID:20543027
- HSC70-1 (heat shock cognate protein 70-1): enables, IPI with UniProtKB:Q5PNU3 PMID:20543027
- VHA-A (vacuolar ATP synthase subunit A): enables, IPI with UniProtKB:Q5PNU3 PMID:20543027
- AT5G11710 (ENTH/VHS family protein): enables, IPI with UniProtKB:Q5PNU3 PMID:20543027

Identifier: GO:0002020
Parent terms: is a enzyme binding
